Organism: Candida dubliniensis CD36
Source: Gene Ontology annotations
Aspect: biological process
Evidence codes: IEA electronic annotation

Genes annotated directly (1):
- CD36_04110 (uncharacterized protein): acts upstream of or within, IEA

GO term: negative regulation of ATP-dependent activity
Any process that stops or reduces the rate of an ATP-dependent activity.
Identifier: GO:0032780
Synonyms: down regulation of ATPase activity; down-regulation of ATPase activity; downregulation of ATPase activity; negative regulation of adenosinetriphosphatase activity; negative regulation of ATPase activity
Parent terms: is a regulation of ATP-dependent activity; is a negative regulation of molecular function
